HOXD8 (homeobox D8)
Homo sapiens, ChEA3 tissue library, skin

Content: genes co-expressed with the factor in samples of this tissue

Co-expressed genes (300):
DNER, ACTR3, FRMD3, TLX2, TUSC1, MCMBP, PID1, SMIM13, TMEM9B, IGHV1OR15-6, DDX53, PCDHB10, CCDC152, RIOX2, VBP1, IKZF5, DCK, PHYHIPL, COQ2, BMI1, FGF2, CPS1, PCDHB4, PRKAA1, FIGNL1,
NPTN, PYURF, ZBTB6, SPANXN4, RNF11, EGLN1, RWDD4, RAB28, KCTD4, SCCPDH, TSPAN13, PREPL, OBI1, AC109829.1, MTMR6, CLDN8, FDX1, GRSF1, MRFAP1L1, CMPK1, NPY1R, SRSF2, RAB14, NHLH2, RERGL,
RALA, RPS20, MEAF6, GATM, PAQR3, POLR2M, RAB1A, LRRC75A, SELENOT, EIF5, MAT2B, C11orf71, TMEM100, RP11-569G9.7, YTHDF1, PPP6C, TMPRSS11GP, ACOD1, CCL15-CCL14, NAB1, KLRA1P, ID4, PPP1R2, TRA2A, TRIT1,
C2orf69, ANGPTL5, OTUD1, YTHDF2, MMD, PPP4R3A, REEP1, CH507-9B2.9, GABARAPL2, CHPT1, H3-3A, RPIA, PLEKHF2, RAB6A, CENPQ, BCAP29, ANKRD46, UBE2E2, ZBTB18, AXIN2, BTC, PRIMPOL, HIPK1, PCDHB3, GIPC2,
ARL6IP6, SGPP1, PCMTD1, RTN1, RPL27, RNF149, PSMD5, OR7E28P, SPIN4, NDUFA5, XG, RB1, KRT10-AS1, PKIA, TSPAN8, MRPL49P2, CCDC117, RP11-35D5.4, LDLRAD3, LYSMD2, CLCN4, TTC32, UBL3, RLIG1, CHRNA9,
TMED2, ATF1, RPL23, SLC19A2, KLHL15, IER3IP1, RAD23B, PCDHB14, C5orf15, VIP, PDCD4, PPP3CB, TSN, MCUB, SMNDC1, SIAH1, KLRF2, CD9, CCL14, PEX7, MKRN1, TMEM64, VAPA, GOLPH3, GCH1,
MMP3, NAP1L2, RPL24, OSBPL11, USP6, TMX3, RPS4XP22, CUL4A, CTD-2287O16.1, SPAG16, TFAP2C, GHITM, HOXD3, TIFA, ZFAND6, COIL, CDX4, CISD2, OARD1, GAS1, UNC5CL, CD1A, ZRANB2, XK, ABCB10,
CD1E, RPS23, RPS27A, PI4K2B, CTD-2290C23.1, HOXA7, ZNF273, RP1-89D4.1, RAB40B, WIF1, CLDND1, PGRMC2, SUMO2, P2RY14, NUDT4, CNTD1, CLINT1, RPL36AP43, CLCN3, SP3P, MAP4K5, ANKRD62P1, LEPR, ABCE1, VNN1,
ANKRD13A, WNT16, ISOC1, PRSS16, TNFRSF13C, PEX11B, H3-3B, SLC22A5, GMNC, RMI1, NEIL2, CPEB2, CAPZA3, PANK1, B3GLCT, AP1AR, ITM2A, CDC37L1, GLCCI1, AADACL2, CLEC2A, GS1-304P7.1, TMEM50A, RETREG1, ARHGEF35,
CPE, MDFIC, HOXD4, GPR137B, PUS7, ATP13A3, KLF11, PSG2, PCMT1, RP11-511I11.1, SLC49A4, OTUD7A, MAGT1, ZNF550, FLI1, UBE2D1, ZPR1, MYCBP, NMNAT3, EIF1AX, LSM11, YPEL2, HNRNPA0, KL, NALF1,
MRPL35, POLR3F, TAPT1, RHNO1, RNF182, ABCD3, RPL36A, HOXB7, TSNAX, LRIT2, TMX1, CHSY1, IL1B, EID2, PNMA1, LSM14A, ACBD5, CDK17, PRRC1, GNG12, AP3S1, RAI2, SRSF8, FAM76B, GJA1,
PTGDR, C10orf88, RPL22, TM9SF3, MTATP6P26, ADSS2, BCL11B, CPEB3, RPL41, THAP10, RPL38, EMP1, TFDP1, RPRD1B, MRFAP1, MTMR11, LRRC1, ZBTB14, SH3D19, CORO1C, FBXW7, MTHFD2L, CTD-2104P17.1, BRMS1L, SACS
